Organism: Drosophila melanogaster
Source: FlyBase phenotype annotations (phenotypic class, or the anatomical structure affected)

Genes whose perturbation gives this phenotype (16):
- bcd (bicoid): bcd<6> PMID:10741965
- Abd-B::Dfd: Abd-B::Dfd<ΔA.hs> (heat sensitive) PMID:8625844; Abd-B::Dfd<HD.hs> (heat sensitive) PMID:8625844
- Antp (Antennapedia): Antp<unspecified> PMID:6631324; Antp<hs.PHTA> (heat sensitive) PMID:1353440
- exd (extradenticle): exd<2> (ventral) PMID:1976570; exd<1> PMID:21276241; exd<1> (dorsal, posterior) PMID:1976570
- en (engrailed): en<unspecified>
- esc (extra sexcombs): esc<unspecified> PMID:6631324
- hth (homothorax): hth<5E04>
- upd3 (unpaired 3): upd3<UE69> PMID:16277982
- Dfd (Deformed): Dfd<hs.PK> (heat sensitive) PMID:8625844; Dfd<ΔA.hs> PMID:8625844; Dfd<ΔC.hs> PMID:8625844
- hb (hunchback): hb<Drv1> PMID:3100363; hb<Drv2> PMID:3100363; hb<Drv5> PMID:3100363; 28 more
- Ubx (Ultrabithorax): Ubx<hs.PG> (heat sensitive) PMID:1970762; Ubx<Ia.hs> PMID:9346235
- spen (split ends): spen<poc361> (ectopic) PMID:10556062
- kis (kismet): kis<1> (germline clone) PMID:10021337
- upd1 (unpaired 1): upd1<YC43> PMID:16277982
- Kr (Kruppel): Kr<23> PMID:3917552; Kr<19> PMID:3917552; Kr<22> PMID:3917552; 13 more
- Stat92E (Signal-transducer and activator of transcription protein at 92E): Stat92E<6349> (germline clone) PMID:16277982

Further genes annotated to more specific terms (3):
- Antp::Ubx
- hh (hedgehog)
- Pten (Phosphatase and tensin homolog)

Phenotype: embryonic metathoracic segment
Metathoracic segment of the embryo.
Identifier: FBbt:00000170
Parent terms: is a metathoracic segment; is a embryonic thoracic segment
Child terms with annotated genes: metathoracic tracheal primordium (4)
